Compound: CHEMBL378903
Species: Homo sapiens
Database: DSigDB
Evidence: PubChem bioassay activity

Targets (5):
- CASP3 (caspase 3): IC50_Mean 9.79 uM
- NLRP3 (NLR family pyrin domain containing 3)
- SENP6 (SUMO specific peptidase 6): IC50_Mean 6.98 uM
- SENP7 (SUMO specific peptidase 7): IC50_Mean 6.37 uM
- SENP8 (SUMO peptidase family member, NEDD8 specific)
